PMC2575803__F1
Homo sapiens, Harmonizome dataset PFOCR Pathway Figure Associations 2023

Most prominently involved biological pathways in OSCC (Pathway Figure Optical Character Recognition, )

Study: PMC2575803
Link: https://pfocr.wikipathways.org/figures/PMC2575803__F1.html
Set type: pathway

Genes (9):
CRAT, GP2, MTOR, PIAS1, PIM1, STAT1, STAT2, TIMP1, TYK2
